pck1
Homo sapiens, Harmonizome dataset GeneRIF Biological Term Annotations

phosphoenolpyruvate carboxykinase 1 (soluble). This gene is a main control point for the regulation of gluconeogenesis. The cytosolic enzyme encoded by this gene, along with GTP, catalyzes the formation of phosphoenolpyruvate from oxaloacetate, with the release of carbon dioxide and GDP. The expression of this gene can be regulated by insulin, glucocorticoids, glucagon, cAMP, and diet. Defects in this gene are a cause of cytosolic phosphoenolpyruvate carboxykinase deficiency. A mitochondrial isozyme of the encoded protein also has been characterized. [provided by RefSeq, Jul 2008] (NCBI Entrez Gene Database, 5105)

Set type: biological term
Association: gene-biological term associations from literature-supported statements describing functions of genes
Measurement: association by literature curation

Genes (6):
FOXO1, G6PC1, MIR33B, PCK1, PPARG, TLR4
